Cell type: Pericyte, Nerve
Species: Mus musculus
Database: CellMarker 2.0
Cell Ontology: CL:0000669
Papers: Profiling sensory neuron microenvironment after peripheral and central axon injury reveals key pathways for neural repair. eLife 2021 (PMID 34586065)
Tissue: Nerve
Condition: normal

Marker genes (1):
- Kcnj8 (potassium inwardly-rectifying channel, subfamily J, member 8): reported as Kir6.1; experiment (PMID 34586065)
